Disease: Perimembranous ventricular septal defect
Species: Homo sapiens
Database: DisGeNET, all sources
UMLS: C0344925
Class: Congenital Abnormality

Score 0.1 to 0.3 (6):
ATRX, BMP2, GATA6, RAD21, ZEB2, CITED2

Score below 0.1, mostly text-mined (3):
GATA4 NFATC1 WDFY3
